# spermatocele

Organism: Mus musculus
Source: Mouse Genome Informatics, Mammalian Phenotype annotations of single-gene genotypes

a retention cyst of a tubule of the rete testis or the head of the epididymis distended with barely watery fluid that contains spermatozoa

Genes whose perturbation gives this phenotype (1):
- Gt(ROSA)26Sor (gene trap ROSA 26, Philippe Soriano): Gt(ROSA)26Sor<tm1.1(Loxl2)Acan>/Gt(ROSA)26Sor<tm1.1(Loxl2)Acan> PMID:25759215

Identifier: MP:0014187
Synonyms: spermatoceles
Parent terms: is a abnormal internal male genitalia morphology
